pergolide
Homo sapiens, Harmonizome dataset Guide to Pharmacology Chemical Ligands of Receptors

A diamine that is ergoline in which the beta-hydrogen at position 8 is replaced by a (methylthio)methyl group and the hydrogen attached to the piperidine nitrogen (position 6) is replaced by a propyl group. A dopamine D2 receptor agonist which also has D1 and D2 agonist properties, it is used as the mesylate salt in the management of Parkinson's disease, although it was withdrawn from the U.S. and Canadian markets in 2007 due to an increased risk of cardiac valve dysfunction. (Chemical Entities of Biological Interest Ontology, CHEBI_63617)

Link: http://www.guidetopharmacology.org/GRAC/LigandDisplayForward?ligandId=48
Set type: ligand (chemical)
Association: receptor-ligand (chemical) associations by expert curation
Measurement: association by literature curation

Genes (16):
- ADRA2A (adrenoceptor alpha 2A)
- ADRA2B (adrenoceptor alpha 2B)
- ADRA2C (adrenoceptor alpha 2C)
- DRD1 (dopamine receptor D1)
- DRD2 (dopamine receptor D2)
- DRD3 (dopamine receptor D3)
- DRD4 (dopamine receptor D4)
- DRD5 (dopamine receptor D5)
- HTR1A (5-hydroxytryptamine receptor 1A)
- HTR1B (5-hydroxytryptamine receptor 1B)
- HTR1D (5-hydroxytryptamine receptor 1D)
- HTR2A (5-hydroxytryptamine receptor 2A)
- HTR2B (5-hydroxytryptamine receptor 2B)
- HTR2C (5-hydroxytryptamine receptor 2C)
- HTR6 (5-hydroxytryptamine receptor 6)
- HTR7 (5-hydroxytryptamine receptor 7)
